Organism: Homo sapiens
Source: Alliance of Genome Resources disease annotations
Evidence codes: IAGP association of genotype and phenotype; IEA electronic annotation

Associated genes (1):
- ZDHHC9 (zDHHC palmitoyltransferase 9): implicated via orthology, IEA based on Zdhhc9 (Mmu) | implicated, IAGP

Disease: syndromic X-linked intellectual disability Raymond type
A syndromic X-linked intellectual disability characterized by intellectual disability and marfanoid habitus that has material basis in mutation in the ZDHHC9 gene on chromosome Xq26.1.
Identifier: DOID:0060824
Synonyms: MRXSR; syndromic X-linked mental retardation, Raymond type; syndromic X-linked mental retardation, Zdhhc9-related; X-linked syndromic intellectual developmental disorder Raymond type
Parent terms: is a syndromic X-linked intellectual disability
